# NAD+-protein-aspartate ADP-ribosyltransferase activity

Organism: Drosophila melanogaster
Source: Gene Ontology annotations
Aspect: molecular function
Evidence codes: IBA biological aspect of ancestor; IEA electronic annotation; ISS sequence or structural similarity

Catalysis of the reaction: L-aspartyl-[protein] + NAD+ = 4-O-(ADP-D-ribosyl)-L-aspartyl-[protein] + nicotinamide.

Genes annotated directly (3):
- Parp16 (Poly(ADP-ribose) polymerase 16): enables, ISS; IEA
- Parp1 (Poly-(ADP-ribose) polymerase 1): enables, ISS; IBA; IEA
- Tnks (tankyrase): enables, IEA

Identifier: GO:0140806
Parent terms: is a NAD+-protein mono-ADP-ribosyltransferase activity
